Organism: Homo sapiens
Source: Orphanet rare diseases and associated genes

Associated genes (1):
- TRAPPC11 (trafficking protein particle complex subunit 11): disease-causing germline mutation(s), PMID:23830518

Disease: Intellectual disability-hyperkinetic movement-truncal ataxia syndrome
A rare, genetic, syndromic intellectual disability disease characterized by global developmental delay, microcephaly, mild to moderate intellectual disability, truncal ataxia, trunk and limb, or generalized, choreiform movements, and elevated serum creatine kinase levels. Variably associated features include mild cerebral atrophy, muscular weakness or hypotonia in early childhood, and/or seizures. Ocular abnormalities (e.g. exophoria, anisometropia, amblyopia) have been reported.
Identifier: ORPHA:369847
Parent terms: is a Rare genetic movement disorder; is a Rare syndromic intellectual disability without multiple congenital anomalies/dysmorphic syndrome; is a Rare choreic movement disorder
